Meckel syndrome 14
Drosophila melanogaster, Alliance of Genome Resources disease annotations

A Meckel syndrome that has material basis in homozygous or compound heterozygous mutation in the TXNDC15 gene on chromosome 5q31.

Identifier: DOID:0070703
Synonyms: MKS14; TXNDC15-RELATED CONDITION
Parent terms: is a autosomal recessive disease; is a Meckel syndrome
Evidence codes: IEA electronic annotation

Associated genes (1):
- bug (bunker gear): implicated via orthology, IEA based on TXNDC15 (Hsa)
